Organism: Sus scrofa
Source: Gene Ontology annotations
Aspect: biological process
Evidence codes: IEA electronic annotation

Genes annotated directly: involved in, IEA (4):
LAMA1, LRP4, MESD, MUSK

GO term: positive regulation of skeletal muscle acetylcholine-gated channel clustering
Any process that activates or increases the frequency, rate or extent of skeletal muscle acetylcholine-gated channel clustering.
Identifier: GO:1904395
Synonyms: positive regulation of skeletal muscle AChR clustering; positive regulation of skeletal muscle nicotinic acetylcholine receptor clustering; up regulation of skeletal muscle acetylcholine-gated channel clustering; up regulation of skeletal muscle AChR clustering; up regulation of skeletal muscle nicotinic acetylcholine receptor clustering; up-regulation of skeletal muscle acetylcholine-gated channel clustering
Parent terms: is a positive regulation of receptor clustering; is a regulation of skeletal muscle acetylcholine-gated channel clustering
Regulates: positively regulates skeletal muscle acetylcholine-gated channel clustering
